transcription initiation at mitochondrial promoter
Schizosaccharomyces pombe, Gene Ontology annotations

A transcription initiation process that takes place at a promoter on the mitochondrial chromosome.

Identifier: GO:0006391
Synonyms: transcription initiation from mitochondrial promoter
Parent terms: is a mitochondrial RNA metabolic process; is a DNA-templated transcription initiation; part of mitochondrial transcription
Aspect: biological process
Evidence codes: IBA biological aspect of ancestor; IMP mutant phenotype; ISO sequence orthology

Genes annotated directly (3):
- cmb1 (cytosine-mismatch-binding protein 1): involved in, ISO
- mtf1 (RNA polymerase-specificity factor Mtf1): involved in, IMP PMID:21357609; IBA
- rpo41 (RNA polymerase Rpo41): involved in, IMP PMID:21357609
